# paranodal junction assembly (GO:0030913)

Organism: Mus musculus
Source: miEAA, GO Annotations indirect mature

microRNAs (7):
mmu-miR-30e-5p, mmu-miR-758-3p, mmu-miR-324-3p, mmu-miR-297a-5p, mmu-miR-15a-5p, mmu-miR-541-5p, mmu-miR-34b-5p
